Organism: Saccharomyces cerevisiae S288C
Source: Alliance of Genome Resources disease annotations
Evidence codes: IEA electronic annotation

Associated genes (1):
- MYO1 (myosin 1): implicated via orthology, IEA based on MYH9 (Hsa)

Disease: Alport syndrome 3A
An Alport syndrome that has material basis in heterozygous mutation in the COL4A3 gene.
Identifier: DOID:0110032
Synonyms: ALPORT SYNDROME, AUTOSOMAL-DOMINANT; ATS3A; AUTOSOMAL DOMINANT ALPORT SYNDROME; autosomal dominant Alport syndrome 3A; renal failure, and sensorineural hearing loss
Parent terms: is a autosomal dominant disease; is a Alport syndrome
